# Chronic Prostatitis With Chronic Pelvic Pain Syndrome

Organism: Homo sapiens
Source: Harmonizome dataset DisGeNET Gene-Disease Associations
Set type: disease
Association: gene-disease associations curated from genetic association studies
Measurement: genetic association by data aggregation from genome-wide association and other genetic association studies

Genes (8):
FAAH, BDNF, IL6, CXCL8, IL10, NGF, TRPM8, IL1B

Link: https://www.disgenet.org/browser/0/1/0/C1723764
